Organism: Rattus norvegicus
Source: Gene Ontology annotations
Aspect: biological process
Evidence codes: ISO sequence orthology

Genes annotated directly: involved in, ISO (5):
- RT1-CE16 (RT1 class I, locus CE16)
- B2m (beta-2 microglobulin)
- RT1-A2 (RT1 class Ia, locus A2)
- RT1-CE5 (RT1 class I, locus CE5)
- RT1-M3-1 (RT1 class Ib, locus M3, gene 1)

Further genes annotated to more specific terms (1):
- Tap2 (transporter 2, ATP binding cassette subfamily B member)

GO term: antigen processing and presentation of exogenous peptide antigen via MHC class Ib
The process in which an antigen-presenting cell expresses a peptide antigen of exogenous origin on its cell surface in association with an MHC class Ib protein complex. The peptide is typically a fragment of a larger exogenous protein which has been degraded within the cell. Class Ib here refers to non-classical class I molecules, such as those of the HLA-E gene family.
Identifier: GO:0002477
Synonyms: exogenous peptide antigen processing and presentation via MHC class Ib
Parent terms: is a antigen processing and presentation of peptide antigen via MHC class Ib; is a antigen processing and presentation of exogenous peptide antigen
Child terms with annotated genes: antigen processing and presentation of exogenous protein antigen via MHC class Ib, TAP-dependent (2)
